Organism: Pseudomonas aeruginosa PAO1
Source: Gene Ontology annotations
Aspect: molecular function
Evidence codes: IDA direct assay; IEA electronic annotation

Genes annotated directly (3):
- algA: enables, IDA PMID:1846611; IEA
- pslB (biofilm formation protein PslB): enables, IEA
- wbpW: enables, IEA

GO term: mannose-6-phosphate isomerase activity
Catalysis of the reaction: D-mannose 6-phosphate = D-fructose 6-phosphate.
Identifier: GO:0004476
Parent terms: is a intramolecular oxidoreductase activity, interconverting aldoses and ketoses
